Cytomegalovirus retinitis
Homo sapiens, Enrichr library Rare Diseases GeneRIF ARCHS4 Predictions

Set type: genes associated with a disease
Resource: https://www.ncbi.nlm.nih.gov/gene/about-generif

Genes (200):
ACOD1, ACSL1, ADA2, ADAM8, ADCY7, ADGRE2, ADGRE5, ADORA2A, ADPRH, AKNA, AMPD3, AOAH, AP5B1, APOBR, AQP9, ARAP1, ARHGAP27, ARHGAP30, ARHGAP4, ARHGAP45, ARRB2, BCL3, C5AR1, CASP5, CCR1,
CCR5, CCRL2, CD274, CD4, CD40, CD53, CD68, CEBPB, CMPK2, CORO1A, CSF2RB, CTSS, CTSZ, CYBA, CYBB, CYTH1, CYTH4, DHX58, DOCK2, EFHD2, EHBP1L1, EHD1, ELF4, ELL, EMILIN2,
FCER1G, FCGRT, FGR, FMNL1, GBP2, GMIP, GNAI2, GPR132, GPR84, GPSM3, GRAMD1A, GRN, HCK, HCLS1, HELZ2, HLA-A, HLA-B, HLA-C, HLA-DPB1, HLA-DRB1, HLA-E, ICAM1, IFI30, IFNGR2, IL10RA,
IL17RA, IL1B, IL1RN, IL27, IL6R, IRF1, IRF5, IRF7, IRF9, ISG20, ITGAX, LAPTM5, LCP1, LCP2, LGALS9, LILRA6, LILRB1, LILRB2, LILRB3, LILRB4, LITAF, LRRC25, LSP1, LYN, MAN2B1,
MAPKAPK2, MGAT1, MMP19, MOB3C, MPEG1, MSC, MX2, MYD88, MYO1F, MYO1G, MYO9B, NCF1, NCF1B, NCF1C, NCF2, NCKAP1L, NFAM1, NFKB1, NFKB2, NFKBIE, NINJ1, NIPAL4, NLRC5, NOD2, NPL,
OAS2, OASL, OGFR, OSCAR, PARP10, PARP12, PARP14, PFKFB3, PIK3AP1, PIK3R5, PILRA, PIM3, PLAUR, PLCB2, PLEKHO1, PLEKHO2, PPP1R18, PRKCD, PSAP, PTAFR, PTPN6, RASSF5, RELB, RHOG, RIN3,
RNF19B, RPS6KA1, SAMHD1, SBNO2, SECTM1, SH3BP1, SIGLEC1, SIGLEC9, SIRPA, SLAMF7, SLC15A3, SLC2A6, SLC43A2, SMAP2, SOCS1, SOCS3, SOD2, SPI1, SQOR, SRC, STAT5A, STAT6, STX11, STXBP2, TAP1,
TBXAS1, TCIRG1, TGFB1, THEMIS2, TICAM1, TLR2, TLR4, TLR8, TMEM127, TNF, TNFAIP2, TNFAIP8, TNFRSF14, TNFRSF1B, TNIP1, TRAF1, TRIM25, TYMP, TYROBP, UNC93B1, VASP, VAV1, WAS, WIPF1, ZC3H12A
